# PD054375

Organism: Homo sapiens
Source: Probes & Drugs

Targets (5):
- ALOX12 (arachidonate 12-lipoxygenase, 12S type): covalent; biochemical pActivity 6.0
- ALOX15 (arachidonate 15-lipoxygenase): covalent
- ALOX15B (arachidonate 15-lipoxygenase type B): covalent
- ALOX5 (arachidonate 5-lipoxygenase): covalent; cellular pActivity 4.58
- PPARG (peroxisome proliferator activated receptor gamma): activator; covalent
